Organism: Homo sapiens
Source: miEAA, miRPathDB GO Molecular function mature

microRNAs (1):
- hsa-miR-4520-3p

microRNA set: myosin V binding
